# in utero embryonic development

Organism: Mus musculus
Source: Gene Ontology annotations
Aspect: biological process
Evidence codes: IDA direct assay; IEA electronic annotation; IEP expression pattern; IGI genetic interaction; IMP mutant phenotype; ISO sequence orthology; ISS sequence or structural similarity; NAS non-traceable author statement

The process whose specific outcome is the progression of the embryo in the uterus over time, from formation of the zygote in the oviduct, to birth. An example of this process is found in Mus musculus.

Genes annotated directly (360):
- 1700067K01Rik: acts upstream of or within, IMP PMID:27996060
- Acvr1: acts upstream of or within, IMP PMID:14729481; IMP PMID:15037318; IMP PMID:17117439
- Acvr1b: acts upstream of or within, IMP PMID:15485907; IMP PMID:16564040
- Acvrl1: acts upstream of or within, IMP PMID:17911384
- Ada: acts upstream of or within, IMP PMID:7731963; IMP PMID:9272950
- Adam10: involved in, IMP PMID:12354787
- Adamts3: acts upstream of or within, IMP PMID:27996060
- Adar: acts upstream of or within, IMP PMID:21173229
- Adcy9: acts upstream of or within, IMP PMID:27996060
- Add1: acts upstream of or within, IMP PMID:18723693
- Alkbh1: acts upstream of or within, IMP PMID:18163532
- Amot: acts upstream of or within, IMP PMID:12676095
- Angpt1: acts upstream of or within, IGI with Tie1 PMID:11172728; IMP PMID:11172728
- Ankrd11: acts upstream of or within, IMP PMID:17986521
- Anks6: acts upstream of or within, IMP PMID:27996060
- Apba1: acts upstream of or within, IGI with Apba2 PMID:17167098; IGI with Apba3 PMID:17167098
- Apba2: acts upstream of or within, IGI with Apba1 PMID:17167098
- Apba3 (amyloid beta precursor protein binding family A member 3): acts upstream of or within, IGI with Apba1 PMID:17167098
- Apob: acts upstream of or within, IMP PMID:7878058; IMP PMID:9502790
- Ar: acts upstream of or within, IMP PMID:10319319
- Armc5 (armadillo repeat containing 5): acts upstream of or within, IMP PMID:28169274
- Arnt2 (aryl hydrocarbon receptor nuclear translocator 2): involved in, IEP PMID:12502753
- Ascl2: acts upstream of or within, IMP PMID:8090202
- Atf2: involved in, IGI with Atf7 PMID:17699753; IMP PMID:17699753
- Atf7: involved in, IGI with Atf2 PMID:17699753
- Atp11a: acts upstream of or within, IMP PMID:27996060
- Axin1 (axin 1): acts upstream of or within, IGI with Ctnnb1 PMID:19204372; IMP PMID:19204372
- B9d1: acts upstream of or within, IMP PMID:22179047
- Bap1: involved in, IMP PMID:22878500
- Bcl2l1: acts upstream of or within, IMP PMID:10618441
- Bcl2l11 (BCL2 like 11): acts upstream of or within, IGI with Pkd1 PMID:16282979
- Bmi1: acts upstream of or within, IGI with Pcgf2 PMID:11290297
- Bmp2: acts upstream of or within, IMP PMID:16314491
- Bmpr1a: acts upstream of or within, IMP PMID:17359964
- Brk1: acts upstream of or within, IMP PMID:20861187
- Btf3: acts upstream of or within, IMP PMID:7655515
- Bysl: acts upstream of or within, IMP PMID:17055491
- C2cd3: acts upstream of or within, IMP PMID:19004860
- C6: acts upstream of or within, IGI with Cr1l PMID:18947875
- Cables2: acts upstream of or within, IMP PMID:33949947
- Camsap3: acts upstream of or within, IMP PMID:27996060
- Ccdc93: acts upstream of or within, IMP PMID:39250516
- Ccm2: acts upstream of or within, IGI with Heg1 PMID:19151727; IMP PMID:19151727
- Ccnb1: acts upstream of or within, IMP PMID:9539739
- Ccnb2: acts upstream of or within, IMP PMID:9539739
- Ccnk: acts upstream of or within, IMP PMID:22012619
- Cdan1: acts upstream of or within, IMP PMID:34234691
- Cdh1: acts upstream of or within, IMP PMID:15775979
- Cdk2ap1: acts upstream of or within, IMP PMID:19229340
- Cdkn1a (cyclin dependent kinase inhibitor 1A): acts upstream of or within, IGI with Kdm8 PMID:26334721
- Celf4 (CUGBP, Elav-like family member 4): acts upstream of or within, IMP PMID:27996060
- Cert1: acts upstream of or within, IMP PMID:19139267; IMP PMID:27996060
- Cfap206: acts upstream of or within, IMP PMID:34255152
- Chd7: acts upstream of or within, IMP PMID:16207732 | involved in, IEA; ISO
- Chd8: acts upstream of or within, IMP PMID:15367660
- Chrd: involved in, IMP PMID:12810603
- Chst11 (carbohydrate sulfotransferase 11): acts upstream of or within, IMP PMID:27996060
- Chtop: acts upstream of or within, IMP PMID:27996060
- Cirsr: acts upstream of or within, IMP PMID:27996060
- Cited2: acts upstream of or within, IMP PMID:16579983
- Cmip: acts upstream of or within, IMP PMID:27996060
- Cntnap2: involved in, IMP PMID:32879327
- Col3a1 (collagen, type III, alpha 1): involved in, IMP PMID:25330296
- Cops3: acts upstream of or within, IMP PMID:12972600
- Coq7: acts upstream of or within, IMP PMID:11585841; IMP PMID:11716496
- Cpt2: acts upstream of or within, IMP PMID:27996060
- Cr1l: acts upstream of or within, IGI with C6 PMID:18947875
- Cripto: acts upstream of or within, IMP PMID:9876177
- Ctcf: acts upstream of or within, IMP PMID:28846746
- Ctnnb1: acts upstream of or within, IMP PMID:18231602; IGI with Axin1 PMID:19204372
- Cubn: involved in, ISO
- Cul3: acts upstream of or within, IMP PMID:10500095
- Cul4a: involved in, IMP PMID:12077329
- Dab2: acts upstream of or within, IMP PMID:12413896
- Dbn1: acts upstream of or within, IMP PMID:27996060
- Dhx35: acts upstream of or within, IMP PMID:27996060
- Diaph3: acts upstream of or within, IMP PMID:24239357
- Dll1: involved in, NAS PMID:10473134
- Dll3: involved in, NAS PMID:9272948
- Dnaaf2: acts upstream of or within, IMP PMID:31107948
- Dph5: acts upstream of or within, IMP PMID:35482014
- Dsc3: acts upstream of or within, IMP PMID:16418220
- Dusp3: involved in, ISO
- Edn1: acts upstream of or within, IMP PMID:15327783
- Ednra: acts upstream of or within, IMP PMID:15327783
- Eif2s2: acts upstream of or within, IMP PMID:19168544
- Eif4e2: acts upstream of or within, IMP PMID:22751931
- Ell: acts upstream of or within, IMP PMID:11118326
- Emx1: acts upstream of or within, IGI with Usp9x PMID:23861879
- Endog: acts upstream of or within, IMP PMID:14663139
- Eno1: acts upstream of or within, IMP PMID:9626503
- Epb41l5: acts upstream of or within, IMP PMID:18794329
- Epn1: acts upstream of or within, IGI with Epn2 PMID:19666558
- Epn2 (epsin 2): acts upstream of or within, IGI with Epn1 PMID:19666558
- Ercc2: acts upstream of or within, IMP PMID:17020410
- Erf: acts upstream of or within, IMP PMID:17502352
- Esrrb: acts upstream of or within, IMP PMID:9285590
- Etnk2: acts upstream of or within, IMP PMID:16861741
- Etv2: acts upstream of or within, IMP PMID:18462699
- Exoc3l2: acts upstream of or within, IMP PMID:27996060
- Fgfr1: acts upstream of or within, IGI with Fgfr2 PMID:17687036
- Fgfr2: acts upstream of or within, IGI with Fgfr1 PMID:17687036; IMP PMID:9435295
- Fkbp10: acts upstream of or within, IMP PMID:24777781
- Fkrp: acts upstream of or within, IMP PMID:23591631; IMP PMID:28039900
- Flcn: acts upstream of or within, IMP PMID:21258407
- Flvcr1: acts upstream of or within, IMP PMID:18258918
- Flvcr2: acts upstream of or within, IMP PMID:32369453
- Fosl1: acts upstream of or within, IMP PMID:11044407
- Foxa2: acts upstream of or within, IMP PMID:9152011
- Foxc1: acts upstream of or within, IMP PMID:4819561
- Foxd3: involved in, IDA PMID:12381664
- Foxf1: acts upstream of or within, IMP PMID:11124112; IMP PMID:11493558 | involved in, IEA; ISO
- Gabpa: acts upstream of or within, IMP PMID:17485447
- Gata1: acts upstream of or within, IMP PMID:9576834
- Gata3: acts upstream of or within, IMP PMID:20702712
- Gata4: acts upstream of or within, IMP PMID:15310850; IMP PMID:20123909; IMP PMID:9136932; IMP PMID:9136933
- Gata6: acts upstream of or within, IMP PMID:20123909; IMP PMID:9832509
- Gatad2a: acts upstream of or within, IMP PMID:17565372
- Gdf1: acts upstream of or within, IMP PMID:17936261
- Gdf3: acts upstream of or within, IMP PMID:16368929; IGI with Gdf1 PMID:17936261; IMP PMID:17936261
- Gja1: acts upstream of or within, IMP PMID:9486664
- Gli2: acts upstream of or within, IMP PMID:19056373
- Gli3: acts upstream of or within, IMP PMID:16254602
- Gna12: acts upstream of or within, IGI with Gna13 PMID:12077299
- Gna13 (guanine nucleotide binding protein, alpha 13): acts upstream of or within, IGI with Gna12 PMID:12077299
- Gpi1: acts upstream of or within, IMP PMID:1582174
- Grhl2: acts upstream of or within, IMP PMID:21262862
- Grin2b: acts upstream of or within, IMP PMID:9147327
- Gse1: acts upstream of or within, IMP PMID:37019373
- Gusb: acts upstream of or within, IMP PMID:32102934
- H13: acts upstream of or within, IMP PMID:27996060
- Hand1: acts upstream of or within, IMP PMID:9500551
- Hand2: acts upstream of or within, IMP PMID:9171826
- Hba-a1: acts upstream of or within, IGI with Hba-a2 PMID:7550311
- Hc: acts upstream of or within, IGI with Cr1l PMID:18947875
- Hcn4: acts upstream of or within, IMP PMID:14657344
- Hdac3: involved in, IMP PMID:32467224
- Heg1 (heart development protein with EGF-like domains 1): acts upstream of or within, IGI with Ccm2 PMID:19151727; IMP PMID:19151727
- Hes1: acts upstream of or within, IGI with Hes3 PMID:11500373
- Hes3: acts upstream of or within, IGI with Hes1 PMID:11500373
- Hhex: acts upstream of or within, IMP PMID:21445260
- Hinfp: involved in, IMP PMID:19590016
- Hsd17b2: acts upstream of or within, IMP PMID:18048640
- Hsf1: acts upstream of or within, IMP PMID:10545106
- Icmt: acts upstream of or within, IMP PMID:11121396; IMP PMID:12105862
- Ifitm5: involved in, IMP PMID:20838829
- Igf2 (insulin-like growth factor 2): involved in, IMP PMID:28522536
- Ihh: acts upstream of or within, IMP PMID:17881493
- Inpp5b: acts upstream of or within, IGI with Ocrl PMID:20195868 | involved in, IEA
- Inpp5k (inositol polyphosphate 5-phosphatase K): acts upstream of or within, IMP PMID:18573875
- Insl3: acts upstream of or within, IMP PMID:10319319
- Itgb1 (integrin beta 1 (fibronectin receptor beta)): acts upstream of or within, IMP PMID:7544313
- Iws1 (IWS1, SUPT6 interacting protein): acts upstream of or within, IMP PMID:30208029
- Jag2: acts upstream of or within, IMP PMID:9531541 | involved in, IEA
- Junb: acts upstream of or within, IMP PMID:10022836
- Kat2a: acts upstream of or within, IMP PMID:17325035
- Kdm2a: acts upstream of or within, IMP PMID:25463925
- Kdm6a: acts upstream of or within, IMP PMID:22949634; IMP PMID:23028370 | involved in, IEA
- Kdm8: acts upstream of or within, IGI with Cdkn1a PMID:26334721; IGI with Trp53 PMID:26334721
- Keap1 (kelch-like ECH-associated protein 1): acts upstream of or within, IMP PMID:15087497
- Kidins220: acts upstream of or within, IMP PMID:19449316
- Kif3a: acts upstream of or within, IGI with Tulp3 PMID:19286674
- Kifbp: acts upstream of or within, IMP PMID:27996060
- Klf1: acts upstream of or within, IMP PMID:7753194
- Klf2: acts upstream of or within, IMP PMID:15947087; IMP PMID:9859212
- Kmt2d (lysine (K)-specific methyltransferase 2D): acts upstream of or within, IMP PMID:16540515
- Lig4: acts upstream of or within, IMP PMID:10911993; IMP PMID:16777961; IMP PMID:9823897
- Lman1 (lectin, mannose-binding, 1): acts upstream of or within, IMP PMID:29735583
- Lrp1b: acts upstream of or within, IMP PMID:20383322
- Ly6e: acts upstream of or within, IMP PMID:11784869
- Maf: acts upstream of or within, IMP PMID:36504079
- Mafb: acts upstream of or within, IMP PMID:36504079
- Maff: acts upstream of or within, IGI with Keap1 PMID:15087497; IGI with Mafg PMID:15087497
- Mafg: acts upstream of or within, IGI with Keap1 PMID:15087497
- Man2a1: acts upstream of or within, IGI with Man2a2 PMID:16754854
- Mapk8ip3: acts upstream of or within, IMP PMID:18324732
- Mbd3: acts upstream of or within, IMP PMID:17287250
- Mbnl1: involved in, IEP PMID:12915312
- Mecom: acts upstream of or within, IMP PMID:17029558
- Med1: acts upstream of or within, IMP PMID:14500757
- Megf8: acts upstream of or within, IGI with Mgrn1 PMID:32966817
- Mgat1: acts upstream of or within, IMP PMID:8290590
- Mgrn1: acts upstream of or within, IGI with Megf8 PMID:32966817
- Mib1: acts upstream of or within, IMP PMID:16000382
- Mir106b: acts upstream of or within, IGI with Mir18 PMID:18329372; IGI with Mir20a PMID:18329372; IGI with Mir19a PMID:18329372; IGI with Mir17 PMID:18329372; 4 more
- Mir17: acts upstream of or within, IGI with Mir18 PMID:18329372; IGI with Mir20a PMID:18329372; IGI with Mir19a PMID:18329372; IGI with Mir106b PMID:18329372; 4 more
- Mir18: acts upstream of or within, IGI with Mir20a PMID:18329372; IGI with Mir19a PMID:18329372; IGI with Mir106b PMID:18329372; IGI with Mir17 PMID:18329372; 4 more
- Mir19a: acts upstream of or within, IGI with Mir18 PMID:18329372; IGI with Mir20a PMID:18329372; IGI with Mir106b PMID:18329372; IGI with Mir17 PMID:18329372; 4 more
- Mir19b-1: acts upstream of or within, IGI with Mir18 PMID:18329372; IGI with Mir20a PMID:18329372; IGI with Mir19a PMID:18329372; IGI with Mir106b PMID:18329372; 4 more
- Mir20a: acts upstream of or within, IGI with Mir18 PMID:18329372; IGI with Mir19a PMID:18329372; IGI with Mir106b PMID:18329372; IGI with Mir17 PMID:18329372; 4 more
- Mir25: acts upstream of or within, IGI with Mir18 PMID:18329372; IGI with Mir20a PMID:18329372; IGI with Mir19a PMID:18329372; IGI with Mir106b PMID:18329372; 4 more
- Mir92-1: acts upstream of or within, IGI with Mir18 PMID:18329372; IGI with Mir20a PMID:18329372; IGI with Mir19a PMID:18329372; IGI with Mir106b PMID:18329372; 4 more
- Mir93: acts upstream of or within, IGI with Mir18 PMID:18329372; IGI with Mir20a PMID:18329372; IGI with Mir19a PMID:18329372; IGI with Mir106b PMID:18329372; 4 more
- Mosmo: acts upstream of or within, IMP PMID:34486668
- Mrtfb: acts upstream of or within, IMP PMID:17183527
- Msh2: acts upstream of or within, IGI with Trp53 PMID:9288110
- Msx1: acts upstream of or within, IMP PMID:17601530
- mt-Nd4: involved in, IEA
- Mtss1: acts upstream of or within, IGI with Ptch1 PMID:21406566
- Myb: acts upstream of or within, IMP PMID:10523863; IMP PMID:17927961
- Mybphl (myosin binding protein H-like): acts upstream of or within, IMP PMID:27996060
- Myh10: acts upstream of or within, IMP PMID:11283949; IMP PMID:12893741; IMP PMID:9356462
- Myh6: acts upstream of or within, IMP PMID:8878443
- Myh9: acts upstream of or within, IMP PMID:15555549; IMP PMID:16630581
- Myo18b (myosin XVIIIb): acts upstream of or within, IMP PMID:18761673
- Myo1e: acts upstream of or within, IMP PMID:17143286
- N4bp2l2 (NEDD4 binding protein 2-like 2): acts upstream of or within, IMP PMID:18360097
- Nbn: involved in, IMP PMID:14612522
- Nckap1: acts upstream of or within, IMP PMID:16831833
- Ncor1: involved in, IGI with Ncor2 PMID:32467224; IEA
- Ncor2: acts upstream of or within, IMP PMID:17928865 | involved in, IGI with Ncor1 PMID:32467224; IEA
- Nlrp4f: involved in, IMP PMID:31575650
- Nlrp5: acts upstream of or within, IMP PMID:11062459; IMP PMID:18804437
- Nmt1: acts upstream of or within, IMP PMID:15753093
- Nodal: acts upstream of or within, IMP PMID:11311163; IMP PMID:15485907
- Nog: acts upstream of or within, IMP PMID:17359964
- Nos3: acts upstream of or within, IMP PMID:11732991
- Notch1: acts upstream of or within, IMP PMID:7789282 | involved in, IEA
- Notch2: acts upstream of or within, IMP PMID:17359302 | involved in, IEA
- Npat: acts upstream of or within, IMP PMID:27996060
- Nr2f2 (nuclear receptor subfamily 2, group F, member 2): acts upstream of or within, IMP PMID:17404209
- Nrbp1: involved in, IMP PMID:22510880
- Nsrp1: acts upstream of or within, IMP PMID:21296756
- Nsun2: acts upstream of or within, IMP PMID:27996060
- Nxn: acts upstream of or within, IMP PMID:27996060
- Ocrl: acts upstream of or within, IGI with Inpp5b PMID:20195868 | involved in, IEA
- Ooep: acts upstream of or within, IMP PMID:18804437
- Oosp1: acts upstream of or within, IGI with Oosp3, Oosp2 PMID:32231122
- Oosp2: acts upstream of or within, IGI with Oosp1, Oosp3 PMID:32231122
- Oosp3 (oocyte secreted protein 3): acts upstream of or within, IGI with Oosp1, Oosp2 PMID:32231122
- Otud7b: acts upstream of or within, IMP PMID:27996060
- Padi6: acts upstream of or within, IMP (occurs in oocyte) PMID:17587491
- Palb2: acts upstream of or within, IMP PMID:23657012
- Pcdha9: acts upstream of or within, IGI with Sap130 PMID:34890862
- Pcgf2: acts upstream of or within, IGI with Bmi1 PMID:11290297
- Pcnt: acts upstream of or within, IMP PMID:20096683
- Pdgfra (platelet derived growth factor receptor, alpha polypeptide): acts upstream of or within, IMP PMID:10331973; IMP PMID:17143286
- Pdgfrb: acts upstream of or within, IMP PMID:17143286
- Pdzk1 (PDZ domain containing 1): acts upstream of or within, IMP PMID:27996060
- Pitpnb (phosphatidylinositol transfer protein, beta): acts upstream of or within, IMP PMID:11907258
- Pitx2: acts upstream of or within, IMP PMID:11493526
- Pkd1: acts upstream of or within, IGI with Bcl2l11 PMID:16282979; IMP PMID:16282979
- Plcg1: acts upstream of or within, IMP PMID:11744703
- Plod3: acts upstream of or within, IMP PMID:16467571
- Polb: acts upstream of or within, IMP PMID:27996060
- Polg2: acts upstream of or within, IMP PMID:23197651
- Prdm1: acts upstream of or within, IMP PMID:15750184
- Prkcsh: acts upstream of or within, IMP PMID:21685914
- Prmt1: acts upstream of or within, IMP PMID:10848611
- Prrc2b: acts upstream of or within, IMP PMID:27996060
- Psph: acts upstream of or within, IMP PMID:27996060
- Ptch1: acts upstream of or within, IGI with Mtss1 PMID:21406566
- Pth1r: acts upstream of or within, IMP PMID:27996060
- Ptprr: involved in, ISS; IEA
- Rad51b: acts upstream of or within, IGI with Trp53 PMID:10567591; IMP PMID:10567591
- Rbbp6: acts upstream of or within, IMP PMID:17470788
- Rcn1: acts upstream of or within, IMP PMID:19474196
- Rdh10: acts upstream of or within, IMP PMID:17473173
- Resp18: acts upstream of or within, IMP PMID:21104147
- Ric8a: acts upstream of or within, IMP PMID:16221497
- Rmrp: acts upstream of or within, IMP PMID:22039455
- Rnaseh2b: acts upstream of or within, IMP PMID:22802351
- Rpa1 (replication protein A1): acts upstream of or within, IMP PMID:15470499
- Rpgrip1l: acts upstream of or within, IMP PMID:17553904
- Rps21: acts upstream of or within, IMP PMID:33949947
- Rrn3 (RRN3 RNA polymerase I transcription factor homolog (yeast)): acts upstream of or within, IMP PMID:15989966
- Rtcb (RNA 2',3'-cyclic phosphate and 5'-OH ligase): acts upstream of or within, IMP PMID:20510672
- Rundc1: acts upstream of or within, IMP PMID:27996060
- Runx1: acts upstream of or within, IMP PMID:16174759
- Rxra: acts upstream of or within, IGI with Rxrb PMID:9892670
- Rxrb: acts upstream of or within, IGI with Rxra PMID:9892670
- Sall4: acts upstream of or within, IMP PMID:17060609
- Sap130 (Sin3A associated protein 130): acts upstream of or within, IGI with Pcdha9 PMID:34890862
- Sco2: acts upstream of or within, IMP PMID:19837698
- Sec24c: acts upstream of or within, IMP PMID:24876386
- Sec24d: acts upstream of or within, IMP PMID:23596517; IMP PMID:24876386
- Serpina1b: acts upstream of or within, IMP PMID:15516792
- Sh3pxd2a: acts upstream of or within, IMP PMID:27996060
- Sin3a (SIN3 transcription regulator family member A): acts upstream of or within, IMP PMID:15998811
- Slc25a20: acts upstream of or within, IMP PMID:27996060
- Slc30a1: acts upstream of or within, IMP PMID:15452870
- Slc34a2: acts upstream of or within, IMP PMID:19233126
- Slc39a1: acts upstream of or within, IGI with Slc39a3 PMID:16652366; IMP PMID:16652366
- Slc39a3: acts upstream of or within, IGI with Slc39a1 PMID:16652366
- Slc5a7: acts upstream of or within, IMP PMID:27996060
- Slit2: acts upstream of or within, IMP PMID:18829537
- Smad2: acts upstream of or within, IGI with Smad3 PMID:15183723; IMP PMID:17849440
- Smad3: acts upstream of or within, IGI with Smad2 PMID:15183723
- Smad4: acts upstream of or within, IMP PMID:9420335
- Smarca4: acts upstream of or within, IMP PMID:16287714; IMP PMID:23319608
- Smg9: acts upstream of or within, IMP PMID:27996060
- Smo: acts upstream of or within, IMP PMID:17881493
- Smpd4: acts upstream of or within, IMP PMID:27996060
- Sox10: acts upstream of or within, IGI with Sox8 PMID:16790476
- Sox18: acts upstream of or within, IMP PMID:10742113; IMP PMID:18931657; IMP PMID:19429912
- Sox5: acts upstream of or within, IMP PMID:17084361
- Sox6: acts upstream of or within, IMP PMID:17084361
- Sox8: acts upstream of or within, IGI with Sox10 PMID:16790476
- Sp1: acts upstream of or within, IGI with Sp3 PMID:17584888
- Sp2: acts upstream of or within, IMP PMID:20221402
- Sp3: acts upstream of or within, IGI with Sp1 PMID:17584888
- Speg: acts upstream of or within, IMP PMID:19118250
- Srf: acts upstream of or within, IMP PMID:9799237 | involved in, IEA
- Srsf1 (serine and arginine-rich splicing factor 1): acts upstream of or within, IMP PMID:15652482
- Ssr2: acts upstream of or within, IMP PMID:27996060
- Stil: acts upstream of or within, IMP PMID:10385121
- Syf2: acts upstream of or within, IMP PMID:22448250
- Syvn1 (synovial apoptosis inhibitor 1, synoviolin): acts upstream of or within, IMP PMID:15611074
- Tab1: acts upstream of or within, IMP PMID:12464436
- Taf10: involved in, IMP PMID:28893950
- Tanc2: acts upstream of or within, IMP PMID:21068316
- Tbx3: acts upstream of or within, IMP PMID:17473172
- Tcf7l2: acts upstream of or within, IMP PMID:27996060
- Tctn1: acts upstream of or within, IMP PMID:16357211
- Tead4: acts upstream of or within, IMP PMID:18083014
- Tent5c: acts upstream of or within, IMP PMID:27996060
- Terf2: acts upstream of or within, IMP PMID:15968270
- Tex19.1: acts upstream of or within, IMP PMID:23364048
- Tgfb3: acts upstream of or within, IMP PMID:14729481
- Tgfbr1: acts upstream of or within, IMP PMID:11285230; IMP PMID:14729481; IMP PMID:17078885
- Tgfbr2: acts upstream of or within, IMP PMID:10030593; IMP PMID:18990706
- Tgfbr3: acts upstream of or within, IMP PMID:17704211
- Tie1: acts upstream of or within, IGI with Angpt1 PMID:11172728
- Tmed2: acts upstream of or within, IMP PMID:20178780
- Tmem100: acts upstream of or within, IMP PMID:20848592; IMP PMID:22783020
- Tmem231: acts upstream of or within, IMP PMID:22179047
- Tpm1: acts upstream of or within, IMP PMID:9440710
- Traf6: acts upstream of or within, IMP PMID:27996060
- Trim28 (tripartite motif-containing 28): acts upstream of or within, IMP PMID:22442485
- Trp53: acts upstream of or within, IGI with Kat2a PMID:17325035; IGI with Kdm8 PMID:26334721; IGI with Msh2 PMID:9288110
- Tshz3: acts upstream of or within, IMP PMID:18776146
- Ttn: acts upstream of or within, IMP PMID:16702235
- Twist1: acts upstream of or within, IMP PMID:15030764
- Ube2a: acts upstream of or within, IGI with Ube2b PMID:15169909
- Ube2b: acts upstream of or within, IGI with Ube2a PMID:15169909
- Ubr3: acts upstream of or within, IMP PMID:17462990
- Unk: acts upstream of or within, IMP PMID:27996060
- Upb1: involved in, IEA
- Usp9x (ubiquitin specific peptidase 9, X chromosome): acts upstream of or within, IGI with Emx1 PMID:23861879
- Uty: acts upstream of or within, IMP PMID:22192413; IMP PMID:23028370 | involved in, IEA
- Vegfa: acts upstream of or within, IMP PMID:10229225
- Vps54: involved in, IMP PMID:16244655
- Wdr19 (WD repeat domain 19): acts upstream of or within, IMP PMID:22228095
- Wdtc1: acts upstream of or within, IMP PMID:17767906
- Wnt3a: acts upstream of or within, IMP PMID:4819561
- Wnt7b: acts upstream of or within, IMP PMID:18367557
- Wnt9b: acts upstream of or within, IMP PMID:16054034
- Xrcc2: acts upstream of or within, IMP PMID:16777961
- Xrcc4: acts upstream of or within, IMP PMID:9875844
- Ybx1: acts upstream of or within, IGI with Ybx3 PMID:16954378; IMP PMID:16954378
- Ybx3 (Y box protein 3): acts upstream of or within, IGI with Ybx1 PMID:16954378
- Ythdc1: acts upstream of or within, IMP PMID:29799838
- Zbtb18: acts upstream of or within, IMP PMID:19409883
- Zfand5: acts upstream of or within, IMP PMID:17143286
- Zfp14: involved in, IEA
- Zfp335: acts upstream of or within, IMP PMID:23178126
- Zfp42: acts upstream of or within, IMP PMID:21233130
- Zfp568: involved in, IMP PMID:28522536; IEA
- Zfpm2: acts upstream of or within, IMP PMID:16103912
- Zmiz1: acts upstream of or within, IMP PMID:17967885

Shown not to apply (6):
- Trp53 : acts upstream of or within, IGI with Msh2 PMID:9425892
- Sox18 : acts upstream of or within, IMP PMID:11094083
- Egfl8 (EGF-like domain 8): involved in, IEP PMID:15162510
- Acvr1c (activin A receptor, type IC)
- Ube2a : acts upstream of or within, IMP PMID:15169909
- Msh2 : acts upstream of or within, IGI with Trp53 PMID:9425892

Further genes annotated to more specific terms (215):
9130008F23Rik, Actl6a, Acvr1c, Adm, Akap3, Akt1, Ankrd7, Arhgdig, Arnt, Asf1b, Bcor, Birc6, Bmp5, Bmp7, Bnip2, Bptf, Brca2, Brd4, Capn2, Ccdc62, Ccn1, Ccnb1ip1, Cdk11b, Cdkn1c, Cdx2,
Cdx4, Cebpa, Cebpb, Chek1, Cited1, Cmtm3, Cnot1, Cnot2, Cnot3, Coprs, Cops2, Crxos, Csf2, Ctr9, Cts7, Cts8, Dad1, Dcpp1, Dicer1, Dmbt1, Dnajb6, E2f7, E2f8, Egfr, Egln1,
Elf3, Emg1, Eomes, Epas1, Esx1, Fbll1, Fbxw8, Furin, Fzd5, G2e3, Gab1, Gata2, Gcm1, Ggnbp2, Gins1, Gins4, Gjb5, Grb2, Grn, Hbegf, Hcfc1, Hectd1, Hey1, Hey2, Hif1a,
Hnf1a, Hnf1b, Hopx, Hormad1, Hs3st6, Hs6st1, Il10, Ints1, Itga4, Itgav, Kdm4c, Kpna7, Krt19, Krt8, Lats1, Lats2, Lef1, Lif, Llgl2, Lpar6, Map2k1, Mapk1, Matr3, Mdfi, Med21,
Mfn2, Mfng, Mir127, Mxi1, Nasp, Ncapg2, Ncoa1, Ncoa3, Ncoa6, Ndel1, Ndufa2, Necab1, Nek2, Nfe2, Nle1, Nlrp9a, Nlrp9b, Nlrp9c, Nop2, Npm2, Nr5a2, Nsdhl, Ovol2, Pbrm1, Pcdh12,
Pdgfb, Pelo, Pemt, Phf6, Pkd2, Plac1, Plcd1, Plcd3, Plg, Plk4, Plpp4, Pnldc1, Pou5f1, Ppp1cc, Ppp4r4, Pramel7, Prdm14, Prickle2, Prpf19, Prss28, Prss29, Psmc3, Psmc4, Ptpn18, Rbbp8,
Rbm46, Rbpj, Rpl7l1, Rrp7a, Rspo3, Rtf1, Rtl1, Rtn4, Sbds, Senp2, Setd2, Setdb1, Sf3b1, Sf3b6, Skil, Slc25a34, Slc35e2, Slc8a1, Smarcb1, Smim14, Snai1, Socs3, Sox15, Sox17, Specc1,
Spic, Spint1, Spint2, St14, St8sia6, Stk3, Stk4, Stmn3, Suds3, Supt6, Suv39h1, Syde1, Syna, Synb, Taf8, Tbl1xr1, Tet1, Tfap2c, Tfeb, Thoc2, Thoc5, Tjp1, Tm4sf1, Ttpa, Txnrd3,
Ubtfl1, Uspl1, Vash1, Vash2, Vcam1, Wdr74, Wnt2, Xab2, Zbed6, Zfat, Zfp36l1, Zfp420, Zfp830, Zp3, Zpr1

Identifier: GO:0001701
Parent terms: is a chordate embryonic development
Child terms with annotated genes: blastocyst development (157); embryonic placenta development (117)
